# NONMMUG022106

Organism: Mus musculus
Source: miEAA, NPInter precursor

microRNAs (3):
- mmu-mir-224
- mmu-mir-27a
- mmu-mir-27b
